Phenotype: increased circulating cholesterol level
Species: Rattus norvegicus
Database: Rat Genome Database, Mammalian Phenotype annotations
Description: greater than the normal amount in the blood of the principal sterol of vertebrates and the precursor of many steroids, including bile acids and steroid hormones; it is a component of the plasma membrane lipid bilayer and of plasma lipoproteins and can be found in all animal tissues
Identifier: MP:0005178
Synonyms: elevated total circulating cholesterol level; hypercholesterolaemia; hypercholesterolemia; increased total circulating cholesterol level
Parent terms: is a abnormal circulating cholesterol level; is a increased cholesterol level
Child terms with annotated genes: increased circulating LDL cholesterol level (3); increased circulating HDL cholesterol level (2)

Genes whose perturbation gives this phenotype (7):
- Bscl2 (BSCL2 lipid droplet biogenesis associated, seipin): PMID:25934999
- Lepr (leptin receptor): PMID:23154293; PMID:27225180; PMID:26537785; 4 more
- Lamp2 (lysosome associated membrane protein 2): PMID:28124283
- Apoe (apolipoprotein E): PMID:30796231
- Mc4r (melanocortin 4 receptor): PMID:24400148
- Lep (leptin): PMID:23800849
- Lrrk2 (leucine-rich repeat kinase 2): PMID:23799078; PMID:24244710
